# transmembrane transport

Organism: Mus musculus
Source: Gene Ontology annotations
Aspect: biological process
Further genes annotated only to more specific terms: 720
Evidence codes: IBA biological aspect of ancestor; IDA direct assay; IEA electronic annotation; IMP mutant phenotype; ISO sequence orthology; ISS sequence or structural similarity; NAS non-traceable author statement; TAS traceable author statement

The process in which a solute is transported across a lipid bilayer, from one side of a membrane to the other.

Genes annotated directly (32):
- Asic1 (acid-sensing ion channel 1): acts upstream of or within, ISO
- Slc47a2 (solute carrier family 47, member 2): involved in, IDA PMID:17715386; IEA
- Trpm4 (transient receptor potential cation channel, subfamily M, member 4): involved in, IDA PMID:29211714; IEA; ISO
- Abcg2 (ATP binding cassette subfamily G member 2 (Junior blood group)): acts upstream of or within, IMP PMID:20829509 | involved in, ISS; ISO
- Slc17a3 (solute carrier family 17 (sodium phosphate), member 3): involved in, IEA; ISS; ISO
- Slc39a14 (solute carrier family 39 (zinc transporter), member 14): involved in, IDA PMID:18270315; IDA PMID:21653899; IEA
- Rhag (Rh associated glycoprotein): involved in, ISS; IEA; ISO
- Ank1 (ankyrin 1, erythroid): acts upstream of or within, IMP PMID:7492791
- Tmem38a (transmembrane protein 38A): acts upstream of or within, IDA (occurs in skeletal muscle) PMID:17611541
- Slc22a20 (solute carrier family 22 (organic anion transporter), member 20): involved in, NAS PMID:15369770; IEA; IBA
- Cacna1h (calcium channel, voltage-dependent, T type, alpha 1H subunit): involved in, IEA; ISS; ISO
- P2rx3 (purinergic receptor P2X, ligand-gated ion channel, 3): involved in, ISS; IEA; ISO
- Pkd2l1 (polycystic kidney disease 2-like 1): involved in, IDA PMID:28904867; IEA; ISO
- Large1 (LARGE xylosyl- and glucuronyltransferase 1): acts upstream of or within, IMP PMID:21628317
- Slc4a4 (solute carrier family 4 (anion exchanger), member 4): involved in, IBA; ISO
- Abcc2 (ATP-binding cassette, sub-family C member 2): acts upstream of or within, ISS (occurs in urine) PMID:22034653 | involved in, IEA; IBA; ISO
- Slc22a3 (solute carrier family 22 (organic cation transporter), member 3): acts upstream of or within, IDA PMID:10966924; ISO; ISO PMID:16024787 | involved in, IEA; IBA; ISO
- Slco4a1 (solute carrier organic anion transporter family, member 4a1): involved in, IEA | acts upstream of or within, ISO
- Slc44a1 (solute carrier family 44, member 1): involved in, IMP (occurs in brain) PMID:19519661; IEA; IBA; ISO
- Slc22a2 (solute carrier family 22 (organic cation transporter), member 2): acts upstream of or within, ISO PMID:16024787 | involved in, IEA; IBA; ISO
- Slc22a16 (solute carrier family 22 (organic cation transporter), member 16): acts upstream of or within, ISO | involved in, IEA; ISS; IBA; ISO
- Slc22a19 (solute carrier family 22 (organic anion transporter), member 19): acts upstream of or within, IDA PMID:15068970 | involved in, IEA; IBA
- Slc22a7 (solute carrier family 22 (organic anion transporter), member 7): acts upstream of or within, TAS PMID:10751225 | involved in, IEA
- Slc22a6 (solute carrier family 22 (organic anion transporter), member 6): acts upstream of or within, ISS PMID:15068970 | involved in, IMP (occurs in proximal tubule) PMID:22169006; IEA; IBA; ISO
- Iftap (intraflagellar transport associated protein): acts upstream of or within, IMP PMID:30476139
- Htr3a (5-hydroxytryptamine (serotonin) receptor 3A): involved in, IDA PMID:38177669; IEA; ISO
- Slco2b1 (solute carrier organic anion transporter family, member 2b1): acts upstream of or within, ISO | involved in, IEA; ISO
- Slco3a1 (solute carrier organic anion transporter family, member 3a1): involved in, IEA; ISO | acts upstream of or within, ISO
- Slco4c1 (solute carrier organic anion transporter family, member 4C1): acts upstream of or within, ISO | involved in, IEA; ISO
- Slco1a1 (solute carrier organic anion transporter family, member 1a1): acts upstream of or within, IDA PMID:10600646 | involved in, IEA; ISO
- Atp8b1 (ATPase, class I, type 8B, member 1): involved in, IMP PMID:19228692
- Slc22a1 (solute carrier family 22 (organic cation transporter), member 1): involved in, IMP (has target start location external side of plasma membrane; has target end location cytoplasmic side of plasma membrane; occurs in brain microvascular endothelial cell; has input 1-methyl-4-phenyl-1,2,3,6-tetrahydropyridine; part of cellular detoxification) PMID:20477935; IEA; IBA; ISO

Genes annotated directly: involved in, IEA (461):
Tmem14c, Aqp3, Slc5a12, Slc5a11, Vdac2, Gje1, Slc17a6, Slc25a30, Abca12, C8g, Sv2b, Gsdmd, Slc39a3, Clcn6, Slc26a6, Slc26a3, Slc26a11, Kcnh4, Bcl2l1, Cacna1e, Slc30a2, Slc9a8, Slc16a7, Slc39a1, Slc17a5,
Aqp5, Bcl2a1d, Sfxn3, Scn3a, Slc26a9, Abcd1, Slc5a3, Cyb561d2, Kcna6, Abcb1b, Slc18a2, Kcnq3, Slc35b4, Kcnh7, Abcd4, Slc39a13, Slc23a3, Slc25a29, Gsdma2, Slc37a4, Trpv2, Slc25a36, Slc22a26, Slc45a3, Kcna7,
Slc18a3, Slc35f6, Slc49a3, Slc25a41, Cyb561d1, Kcnd3, Slc30a10, Slc25a45, Slc46a3, Svopl, Slc16a8, Scn1a, Kcnh6, Slc26a2, Slc39a9, Slc26a8, Slc24a1, Slc5a5, Slc25a31, AI182371, Kcnh2, Slc7a2, Slc16a12, Slc39a11, Trpa1,
Slc35b1, Gpr155, Gjb4, Slc25a5, Hcn1, Slc39a2, Lrrc8c, Slc9a3, Slco6d1, Slc24a4, Slc2a7, Bcl2a1a, Lrp6, Gjc2, Slc39a7, Clcn5, Slc24a3, Slc60a2b, Catsper1, Cacna1s, Slc17a1, Slc17a9, Slc9d1, Cldn17, Clcn7,
Slc15a3, Catsper4, Slc9c1, Slc60a2a, Hc, Scn2a, Slc75a1, Slc16a13, Abca5, Slco2a1, Slc45a4, Slc12a4, Slc25a4, Slc12a3, Slc13a4, Kcnma1, Slc22a29, Slc9a6, Flvcr1, Kcng4, Slc25a40, Ryr3, Aqp7, Slc30a1, Slc7a14,
Slc43a2, Slc25a25, Slc2a12, Pfpl, Tmem184c, Cnga4, Abcb10, Slc22a28, Slc25a24, Kcnc4, Kcnab1, Slc39a5, Ucp3, Kcnd2, Gsdma3, Slc30a7, Gja3, Bcl2l10, Abca13, Itpr1, Slc37a3, Gsdmc4, Panx3, Slc26a7, Hcn2,
Tpcn2, Kcnc1, Cacna1g, Tmem184a, Slc12a5, Slc25a19, Slc40a1, Sfxn2, Slc8a2, C9, C7, Slc71a2, Kcnh5, Ucp2, Slc22a21, Hvcn1, Cyb561a3, Slc7a13, Slc67a2, Cnga3, Slc60a1, Lrrc8d, Scn5a, Slc30a4, Slc2a10,
Slc30a8, Cacna1d, Tmem184b, Cacna1a, Slc37a1, Itpr3, Slc16a2, Ryr2, Kcnh3, Cybrd1, Clcn2, Slc25a1, Slc9a2, Slco1a6, Clcn1, Panx2, Slc25a12, Gjd2, Slc22a14, Kcnv2, Sfxn1, Gja6, Kcna4, Slc22a30, Kcns3,
AU018091, Kcnv1, Slc43a1, Abcb4, Gjb3, Gja10, Kcnu1, Slc7a1, Slc8a3, Slc45a2, Slc22a15, Slc25a16, Kcnq5, Flvcr2, Scn9a, Gja5, Trpv5, Slc5a7, Slc25a43, Kcng1, Slc25a14, Trpm3, Slc25a23, Slc35f1, Slc15a1,
Nalcn, Clcn4, Kcnq4, Slc2a5, Slc37a2, Mcl1, Aqp1, Slc5a2, Aqp11, Abca16, Slc22a5, Kcna10, Gsdma, Gjc1, Gsdmc, Kcna1, Slc2a8, Abca17, Slc16a9, Calhm1, Slc39a8, Abcc8, Slco5a1, Tmem266, Slc16a4,
Calhm3, Kcnh8, Slc5a4a, Svop, Cacna1b, Abcd3, Sfxn5, Slc25a47, Slc7a12, Slc24a5, Slc26a5, Slc16a11, Slc30a6, Kcnf1, Slc15a2, Gja4, Trpm1, Aqp2, Slc16a3, Bok, Vdac1, Slc12a8, Kcna5, Slc7a4, Slc25a48,
Gsdme, Slc2a4, Kcns1, Cnnm3, Mpv17, Tomm40l, Cnga2, Slc30a9, Mfsd8, C6, Abca8b, Kcnc3, Clcnka, Clcn3, Slc45a1, Slc26a10, Slc24a2, Slco1a4, Slc60a2c, Slc2a1, Slc17a2, Slc9a1, Cacna1i, Slc25a44, Slc2a3,
Slco1a8, Ipo8, Slc25a22, Scn4a, Aqp4, Sv2a, Slc8a1, Mfsd1, Kcnq1, Slc17a7, Gjc3, Slc2a2, Slc12a2, Aqp12, Slc16a5, Slc25a54, Slc67a1, Slc12a7, Slc7a3, Kcnh1, Slc33a2, Aqp8, Scn10a, Kcns2, Slc13a1,
Gm5134, Slc16a10, C8a, C8b, Trpv4, Abca14, Gjd4, Slc25a42, Slc7a9, Abca7, Vdac3, Slc26a4, Slc15a4, Abca9, Kcna2, Slc5a10, Trpm2, Abca15, Slc13a2, Spns3, Itpr2, Sfxn4, Tpte, Slc39a4, Tomm40,
Slc72a1, Kcnb2, Slc23a1, Slc43a3, Slc51a, Slc7a11, Slc7a7, Spns1, Slc30a3, Abca4, Slc39a10, Slc25a11, Slc5a9, Cdh17, Kcng3, Cftr, Scn8a, Slc25a27, Slc9a7, Slc17a4, Hcn4, Trpc4, Ryr1, Slc2a9, Slc12a1,
Slc13a3, Trpv6, Cacna1f, Abca8a, Slc23a2, Abca1, Calhm6, Kcnq2, Kcnd1, Slc35f2, Slc25a18, Slc5a6, Slc8b1, Aqp6, Slc7a8, Slc16a6, Slc22a17, Cacna1c, Gsdmc2, Oca2, Slc9a5, Slc17a8, Slc26a1, Slc5a8, Slc9a9,
Cnga1, Slc7a10, Slc16a1, Slc5a1, Slc25a17, Kcng2, Slc18a1, Slc25a13, Catsper2, Slc39a6, Abca3, Gja8, Trpc5, Slco1a7, Abca2, Scn11a, Kcna3, Slc25a26, Slc12a6, Slc44a4, Slc7a6, Clcnkb, Aqp9, Catsper3, Abcb1a,
Abca6, Gjd3, Scn7a, Bcl2l2, Gjb1, Slc7a5, Mip, Hcn3, Kcnb1, Cyb561, Mpeg1, Gjb5, Abcd2, Spns2, Slc12a9, Sv2c, Slc9a4, Slc22a13, Slc5a4b, Slc18b1, Slc23a4, Slc25a10, Bcl2, Slc22a4, Slc16a14,
Slc30a5, Slc7a15, Kcnc2, Slc39a12, Ucp1, Cngb3, Slc22a23, Slc51b, Cnnm1, Tpcn1, Gsdmc3

Genes annotated directly: involved in, IEA; ISO (11):
Abcc1 Abcc9 Gjb2 Gjb6 Htr3b Pkd2 Ralbp1 Slco1a5 Slco1b2 Slco1c1 Slco6c1

Genes annotated directly: involved in, ISO; IEA (4):
- Kcnj11 (potassium inwardly rectifying channel, subfamily J, member 11)
- Kcnj8 (potassium inwardly-rectifying channel, subfamily J, member 8)
- Slc19a1 (solute carrier family 19 (folate transporter), member 1)
- Slc29a4 (solute carrier family 29 (nucleoside transporters), member 4)

Genes annotated directly: involved in, IEA; IBA (29):
Slc2a6 Slc22a22 Slc44a3 Slc22a8 Abcc4 Abcc6 Slc2a13 Abcb6 Abcb8 Abcg1 Slc22a27 Abcb7 Slc15a5 Slc22a12 Slc9b1 Tap1 Slc13a5 Slc46a2 Slc35b3 Abcc12 Abcc10 Slc44a5 Abcc5 Slc46a1 Tap2
Slc9b2 Slc25a32 Slc35b2 Abcb9

Genes annotated directly: involved in, IBA (23):
Abcg4, Abcg5, Abcg8, Atp13a1, Mfsd2a, Mfsd2b, Slc35a3, Slc35a4, Slc35a5, Slc35d3, Slc35e1, Slc35e2, Slc35e3, Slc35e4, Slc4a1, Slc4a10, Slc4a11, Slc4a2, Slc4a3, Slc4a5, Slc4a7, Slc4a8, Slc4a9

Genes annotated directly: involved in, ISO (4):
- Gja1 (gap junction protein, alpha 1)
- Atp1a1 (ATPase, Na+/K+ transporting, alpha 1 polypeptide)
- Abcg3 (ATP binding cassette subfamily G member 3)
- Slc31a1 (solute carrier family 31, member 1)

Genes annotated directly: involved in, IEA; IBA; ISO (5):
- Abcc3 (ATP-binding cassette, sub-family C member 3)
- Slc47a1 (solute carrier family 47, member 1)
- Abcb11 (ATP-binding cassette, sub-family B member 11)
- Abcb5 (ATP-binding cassette, sub-family B member 5)
- Slc44a2 (solute carrier family 44, member 2)

Shown not to apply (1):
- Atp1b4 (ATPase Na+/K+ transporting, beta 4 polypeptide): involved in, ISS

Complexes and other annotated entities (2):
- 5-hydroxytryptamine-3A receptor complex: involved in, IDA PMID:38177669
- CatSpermasome complex, gamma subunit variant 2: involved in, IEA

Identifier: GO:0055085
Synonyms: membrane transport
Parent terms: is a transport; is a cellular process
Child terms with annotated genes: sulfite transmembrane transport (2); amino acid transmembrane transport (106); xenobiotic transmembrane transport (16); nitrate transmembrane transport (3); nucleotide-sugar transmembrane transport (14); polyol transmembrane transport (8); glycerol-3-phosphate transmembrane transport (1); carbohydrate transmembrane transport (58); monoatomic ion transmembrane transport (819); vacuolar transmembrane transport (13); carbon dioxide transmembrane transport (5); phosphate ion transmembrane transport (13); borate transmembrane transport (1); vitamin transmembrane transport (23); oligopeptide transmembrane transport (18); RNA import into mitochondrion (5); alkanesulfonate transmembrane transport (8); sodium-dependent organic anion transport (1); sodium-independent organic anion transport (20); azole transmembrane transport (15); xenobiotic export from cell (15); cytosol to endoplasmic reticulum transport (5); sodium-dependent organic cation transport (2); protein transmembrane transport (73); urea transmembrane transport (9); ammonium transmembrane transport (10); methylammonium transmembrane transport (2); purine-containing compound transmembrane transport (36); pyrimidine-containing compound transmembrane transport (18); hydrogen peroxide transmembrane transport (4); plasma membrane selenite transport (1); import across plasma membrane (193); export across plasma membrane (63); cytosol to Golgi apparatus transport (4); nucleoside transmembrane transport (9); nucleotide transmembrane transport (26); arsenate ion transmembrane transport (1); S-adenosyl-L-methionine transmembrane transport (1); polyamine transmembrane transport (10); sulfate transmembrane transport (17); carnitine transmembrane transport (8); O-acyl-L-carnitine transmembrane transport (3); carboxylic acid transmembrane transport (148); mitochondrial transmembrane transport (49)
